GOBP_MODULATION_OF_PROCESS_OF_ANOTHER_ORGANISM
Homo sapiens, MSigDB 2026.2.Hs, GO biological process

modulation of process of another organism

Exact source: GO:0035821

Members (113):
APCS APOBEC3H APOE BRD4 CAMP CARD9 CAV2 CCL3 CCL4 CCL5 CCL8 CCNK CCNT1 CD74 CDC42 CDK9 CFL1 CHD1 CIITA CSF1R CTDP1 CX3CR1 DDX56 EEA1 EEF1A1
EIF2AK4 EP300 FASN FBLN1 FBXL2 FCN1 FCN3 FMR1 GALP GSN HDAC1 HMGA2 HPN IFI27 IFITM1 IFITM2 IFITM3 IFNA2 IGF2R INPP5K JUN LEF1 LRRC15 LRRC19 LTF
LY6E MID2 MIR221 MIR222 MUC2 NAPEPLD NLRP6 NOD2 NUCKS1 PAIP1 PC PHB1 PI4KA PIK3C2G PIK3C3 POU2F3 PPIB PPP1R15A PRKN PSMC3 PTX3 RAB29 RAB5A REST ROCK2
RRP1B SLPI SMARCA4 SMARCB1 SMC5 SMC6 SNW1 SNX3 SP1 SPRR2A ST6GALNAC1 STOM TAF11 TARDBP TBC1D20 TFAP4 TMEFF1 TMEM41B TRIM10 TRIM11 TRIM25 TRIM26 TRIM31 TRIM5 TRIM59
TRIM8 VAPA VAPB YTHDC2 ZBED1 ZC3H12A ZDHHC20 ZDHHC8 ZDHHC9 ZFYVE1 ZNF502 ZNF639 ZNRD2
